Antisynthetase syndrome
Homo sapiens, Enrichr library Rare Diseases AutoRIF Gene Lists

Set type: genes associated with a disease
Resource: https://amp.pharm.mssm.edu/geneshot/

Genes (48):
ACR, ADIPOQ, ADM, ALB, BAD, BCR, CCL2, CCL3, CCL4, CENPB, CHD4, CIC, EXOSC10, GDA, HLA-DQA1, HLA-DRA, HLA-DRB1, HMGCR, HP, IDE, IFIH1, IL10, IL15, IL17C, IL18,
IL1RN, IL2, IL6, ITCH, MAL, MARCO, MIP, MPO, MSC, MUSK, NCR3, NODAL, PAH, POLE, RETN, RHO, RIGI, TNF, TNN, TRIM21, TRIM33, XRCC5, XRCC6
